# CHIME syndrome

Organism: Rattus norvegicus
Source: Rat Genome Database disease ontology annotations
Evidence codes: ISO sequence orthology

A syndrome characterized by colobomas, congenital heart defects, migratory ichthyosiform dermatosis, intellectual disability, and ear anomalies that has material basis in homozygous or compound heterozygous mutation in the PIGL gene on chromosome 17p11.2.

Genes annotated directly (1):
- Pigl (phosphatidylinositol glycan anchor biosynthesis, class L): ISO from CTD; ISO from OMIM; ISO from ClinVar PMID:11438011; 1 more

Identifier: DOID:0112152
Synonyms: CHIME; coloboma, congenital heart disease, ichthyosiform dermatosis, impaired intellectual development, and ear anomalies syndrome; coloboma, congenital heart disease, ichthyosiform dermatosis, intellectual disability, and ear anomalies (CHIME) syndrome; coloboma-congenital heart disease-ichthyosiform dermatosis-intellectual disability-ear anomalies syndrome; coloboma, congenital heart disease, ichthyosiform dermatosis, mental retardation, and ear anomalies syndrome; congenital disorder of glycosylation due to PIGL deficiency
Parent terms: is a autosomal recessive disease; is a intellectual disability; is a coloboma; is a congenital heart disease; is a ichthyosis; is a Neurocutaneous Syndromes; is a Conductive Hearing Loss
